Organism: Mus musculus
Source: miEAA, GO Annotations indirect mature

microRNAs (3):
- mmu-miR-34b-5p
- mmu-miR-9-5p
- mmu-miR-122-5p

microRNA set: prominosome (GO:0071914)
